Delta14-sterol reductase activity
Canis lupus familiaris, Gene Ontology annotations

Catalysis of the reaction: NADP+ + 4,4-dimethyl-5-alpha-cholesta-8,24-dien-3-beta-ol = NADPH + H+ + 4,4-dimethyl-5-alpha-cholesta-8,14,24-trien-3-beta-ol.

Identifier: GO:0050613
Synonyms: C-14 sterol reductase activity; D14-sterol reductase activity; sterol C-14 reductase activity
Parent terms: is a oxidoreductase activity, acting on the CH-CH group of donors, NAD or NADP as acceptor
Aspect: molecular function
Evidence codes: IBA biological aspect of ancestor; IEA electronic annotation

Genes annotated directly (2):
- LBR (lamin B receptor): enables, IEA; IBA
- TM7SF2 (transmembrane 7 superfamily member 2): enables, IEA
